# negative regulation of pinocytosis

Organism: Homo sapiens
Source: Gene Ontology annotations
Aspect: biological process
Evidence codes: IDA direct assay; IEA electronic annotation; IMP mutant phenotype

Any process that stops, prevents, or reduces the frequency, rate or extent of pinocytosis. Pinocytosis is the process in which cells take in liquid material from their external environment; literally 'cell drinking'. Liquid is enclosed in vesicles, formed by invagination of the plasma membrane. These vesicles then move into the cell and pass their contents to endosomes.

Genes annotated directly (4):
- CAV1 (caveolin 1): involved in, IMP PMID:23583380
- NR1H2 (nuclear receptor subfamily 1 group H member 2): involved in, IMP PMID:17693624; IEA
- NR1H3 (nuclear receptor subfamily 1 group H member 3): involved in, IMP PMID:17693624; IEA
- PROM2 (prominin 2): involved in, IDA PMID:23583380

Further genes annotated to more specific terms (1):
STX1B

Identifier: GO:0048550
Synonyms: down regulation of pinocytosis; down-regulation of pinocytosis; downregulation of pinocytosis
Parent terms: is a negative regulation of endocytosis; is a regulation of pinocytosis
Regulates: negatively regulates pinocytosis
Child terms with annotated genes: negative regulation of macropinocytosis (1)
